Organism: Homo sapiens
Source: miEAA, miRPathDB GO Biological process mature

microRNAs (1):
hsa-miR-18a-5p

microRNA set: multivesicular body sorting pathway
